# 8-days post-L4 adult hermaphrodite Ce

Organism: Caenorhabditis elegans
Source: WormBase development annotations

At 20 Centigrade: 8-9 days after L4-adult molt. 11-12 days after first cleavage.

Genes expressed at this stage (1):
- mir-83 (ncRNA): WBPaper00055950

Identifier: WBls:0000672
Parent terms: is a occurrent; is a C. elegans life stage occurring during adulthood; part of adult hermaphrodite Ce
